GO term: deoxyribonuclease I activity
Species: Canis lupus familiaris
Database: Gene Ontology annotations
Description: Catalysis of the endonucleolytic cleavage of DNA to 5'-phosphodinucleotide and 5'-phosphooligonucleotide end products.
Identifier: GO:0004530
Parent terms: is a DNA endonuclease activity, producing 5'-phosphomonoesters
Aspect: molecular function
Evidence codes: IBA biological aspect of ancestor; IEA electronic annotation; ISS sequence or structural similarity

Genes annotated directly (5):
- DICER1 (dicer 1, ribonuclease III): enables, IEA
- DNASE1 (deoxyribonuclease 1): enables, IEA; ISS
- DNASE1L1 (deoxyribonuclease 1 like 1): enables, IBA; IEA
- DNASE1L2 (deoxyribonuclease 1 like 2): enables, IBA; IEA
- DNASE1L3 (deoxyribonuclease 1L3): enables, IBA; IEA
